Set: Chronic respiratory distress with surfactant metabolism deficiency ORPHA:217566
Species: Homo sapiens
Database: Enrichr library Orphanet Augmented 2021
Set type: genes associated with a disease
Resource: http://www.orphadata.org/

Genes (101):
AC138647 ADCY8 ADGRA1 AGTR2 APOD AQP4 ATP13A4 BCAN C10orf90 C16orf89 C1QL2 CA10 CACNG3 CAMK2A CBLN4 CDH22 CHL1 CHRM1 CLDN18 CNTN6 CNTNAP4 CPNE6 CRTAC1 CX3CL1 DIPK1C
ESYT3 FAIM2 FAM107A FHL5 GFAP GGTLC1 GKN2 GPIHBP1 GPR6 GRIA2 GRM5 HAPLN2 HHATL HTR5A KCNC2 KCNJ9 KCNK4 LGI3 LHFPL3 LMO3 LSAMP LY6H MAG MAGEE2 MAPK4
MMD2 MOBP MOG MT3 NEUROD6 NGB NTSR2 OPALIN PCDH17 PCSK2 PEBP4 PGC PHYHIP PLP1 PMP2 PTPRT RAPGEF4 RASGRF1 ROS1 RPL13AP17 SCGB1A1 SCN1A SCN2B SEPTIN4 SFTA2
SFTA3 SFTPA1 SFTPA2 SFTPB SFTPC SFTPD SH3GL2 SLC26A9 SLC39A12 SLC6A1 SLCO1C1 SLITRK2 SNAP25 SOHLH1 SOX10 SPARCL1 SPPL2C SSTR4 STK32A STXBP1 TCEAL6 TMEM235 TNR TPPP VSTM2B
WIF1
